CGGBP1 (CGG triplet repeat binding protein 1)
Homo sapiens, ChEA3 tissue library, adipose

Content: genes co-expressed with the factor in samples of this tissue

Co-expressed genes (300):
TRMT13, TTC33, FAM8A1, MFSD8, METTL14, SACM1L, SEPSECS, FAR1, SNRNP48, GABPA, LIG4, TIA1, FBXO3, ZRANB2, CASD1, ANKRD49, ZDHHC17, C11orf58, ZBTB33, FPGT, CEP120, ZNF449, BMI1, ELMOD2, FBXL3,
OTUD6B, ZNF24, PLEKHF2, EXOC5, TRAPPC6B, RNF170, OXR1, BNIP2, LRRC40, TMEM167B, TSNAX, DCUN1D4, UFL1, TMEM168, CMTR2, PCMTD2, PRKAA1, ZBTB26, SPIN1, CEP57, TTC14, ZBTB1, ETAA1, ZNF770, RAB33B,
UBXN4, NUDT12, PCMTD1, PCNP, SAXO6, MDFIC, TMX3, CPNE3, ATG4C, FYTTD1, SERINC1, SRP9, ZBTB6, ATF2, TM9SF3, RNF146, CD46, RIOK3, CEP44, FHIP2A, LAMTOR3, IKZF5, MAP3K7, DNAJB14, TSN,
CD164, CCNT2, UBL3, KRR1, TTC32, ZNF25, CCDC39, RFXAP, PDIK1L, ZNF84, CAPZA2, ABHD13, CHMP2B, FANCL, NXT2, NUP54, ODR4, TRMT1L, SF3B1, HSDL1, PRKAR1A, RCBTB1, ACTR6, PRKACB, SLC25A36,
SLC25A40, CMPK1, NR2C1, MORF4L1, LBR, ORMDL1, BIRC2, HSF2, LANCL1, LEPROT, NBN, SREK1IP1, CBR4, SCML1, PPP2R5C, USP1, PHF10, USPL1, UBA5, ATAD1, DYNLT3, MARCHF7, SKAP2, ZMYND11, ZNF181,
SLU7, NUDT21, MYNN, AZI2, TDP2, USP12, CHURC1, LRRCC1, ARL5A, TAF9B, THAP12, VAMP4, ZCCHC10, TUBE1, UFM1, CCDC82, RASA2, SRSF11, CREBL2, RYK, SPIN3, POLR2M, ZFAND1, ZBTB14, CRBN,
SEPTIN10, RABL3, SLC35A1, PDCD6IP, IQCB1, NEK7, TLCD4-RWDD3, ABHD3, ANAPC4, GPBP1, GORAB, TAF7, ABRAXAS2, CDV3, CPSF6, MED7, ARL14EP, LMBRD1, VCPKMT, ZNF10, TFAM, AP1AR, KRCC1, METTL4, AC069282.6,
SLC25A46, CREBZF, AP1S2, PRP4K, CEPT1, SEPTIN2, RNFT1, ZNF540, CHIC1, AP5M1, G2E3, EXOSC9, SLC35B3, TNKS2, MAPK8, BBS10, METTL18, IMPG1, TBC1D15, EIF1AX, PSMC6, CUL4A, DORIP1, CTSO, URI1,
ZNF230, ZNF501, ATP6V1C1, EMC2, MEAF6, EEF1AKMT2, RNF13, HCFC2, ABCA11P, DPP8, HBP1, ANKRA2, NCBP2, DHX40, NDUFA5, RBM26, ARB2A, HMGN4, CLDND1, ZNF354C, PPP2R3C, TBK1, LRRIQ3, ZNF12, DYNC1LI2,
NAPEPLD, RNF138, ARL15, CEBPG, POLR3F, CCDC50, RP11-835E18.4, IMPACT, SMNDC1, SENP6, MSL3, MIS12, CUL5, FCHO2, OSTM1, TSLIG2, PNRC2, SCP2, PPP4R3B, ALG10B, ZBED8, JRKL, LRRC39, TENT2, ARL6IP5,
VAMP7, UBA3, AGTPBP1, TRMT10A, FGFR1OP2, ARGLU1, CCDC112, ALG6, SEPTIN7, STAM2, SRSF8, CCDC121, ZDHHC6, VEZT, RAB18, PJA2, AP3M2, FAM217B, DCAF17, STX7, CNOT8, LZTFL1, ZDHHC21, BTBD1, RPRD1A,
HNRNPH2, PRPF40A, TOMM20, BORCS7, RWDD3, DDX1, RP11-488L18.4, ING3, VPS26A, PAXBP1, CGRRF1, MAGOH2P, NAA16, RNF139, RAD21, KATNBL1, NR1D2, TRAPPC13, RECQL, SHLD2, TP53INP1, SCFD1, RCBTB2, TBC1D23, SASS6
